# endometrial cancer

Organism: Xenopus tropicalis
Source: Alliance of Genome Resources disease annotations
Evidence codes: IEA electronic annotation

A uterine cancer that is located in tissues lining the uterus.

Associated genes (73):
- cdc25c (cell division cycle 25C): implicated via orthology, IEA based on CDC25C (Hsa)
- alb (albumin): marker via orthology, IEA based on AFP (Hsa)
- mlh3 (mutL homolog 3): implicated via orthology, IEA based on MLH3 (Hsa)
- LOC100496615 (sialic acid-binding lectin): marker via orthology, IEA based on ANG (Hsa)
- apc (adenomatous polyposis coli): implicated via orthology, IEA based on APC (Hsa)
- ghrh (growth hormone releasing hormone): marker via orthology, IEA based on GHRH (Hsa)
- mcph1 (microcephalin 1): implicated via orthology, IEA based on MCPH1 (Hsa)
- mmp7 (matrix metallopeptidase 7): marker via orthology, IEA based on MMP7 (Hsa)
- mcm4 (minichromosome maintenance complex component 4): implicated via orthology, IEA based on MCM4 (Sce)
- bag1 (BAG cochaperone 1): marker via orthology, IEA based on BAG1 (Hsa)
- notch1 (notch 1 receptor): marker via orthology, IEA based on NOTCH1 (Hsa)
- rnf43 (ring finger protein 43): implicated via orthology, IEA based on RNF43 (Hsa)
- runx1 (RUNX family transcription factor 1): marker via orthology, IEA based on RUNX1 (Hsa)
- tp53 (tumor protein p53): implicated via orthology, IEA based on Trp53 (Mmu)
- LOC116406461 (UDP-glucuronosyltransferase 1-1-like): implicated via orthology, IEA based on UGT1A1 (Hsa)
- ar (androgen receptor): implicated via orthology, IEA based on AR (Hsa)
- mre11 (MRE11 homolog, double strand break repair nuclease): implicated via orthology, IEA based on MRE11 (Hsa)
- atm (ATM serine/threonine kinase): implicated via orthology, IEA based on ATM (Hsa)
- tff3 (trefoil factor 3, gene 1): marker via orthology, IEA based on TFF1 (Hsa)
- tnfrsf1a (TNF receptor superfamily member 1A): marker via orthology, IEA based on TNFRSF1A (Hsa)
- cdh3 (cadherin 3): implicated via orthology, IEA based on CDH1 (Hsa)
- msh3 (mutS homolog 3): implicated via orthology, IEA based on MSH3 (Hsa)
- atr (ATR serine/threonine kinase): implicated via orthology, IEA based on MEC1 (Sce)
- pik3r1 (phosphoinositide-3-kinase regulatory subunit 1): implicated via orthology, IEA based on PIK3R1 (Hsa)
- LOC116408899 (collagenase 3-like): marker via orthology, IEA based on MMP7 (Hsa)
- cdc25b (cell division cycle 25B): marker via orthology, IEA based on CDC25B (Hsa)
- tymp (thymidine phosphorylase): marker via orthology, IEA based on TYMP (Hsa)
- rad21 (RAD21 cohesin complex component): implicated via orthology, IEA based on RAD21 (Hsa)
- pik3cb (phosphatidylinositol-4,5-bisphosphate 3-kinase catalytic subunit beta): marker via orthology, IEA based on PIK3CB (Hsa)
- comt (catechol-O-methyltransferase): implicated via orthology, IEA based on COMT (Hsa)
- cdh1 (cadherin 1, type 1): implicated via orthology, IEA based on CDH1 (Hsa)
- errfi1 (ERBB receptor feedback inhibitor 1): implicated via orthology, IEA based on Errfi1 (Mmu)
- jak1 (Janus kinase 1 (a protein tyrosine kinase)): implicated via orthology, IEA based on JAK1 (Hsa)
- jup (junction plakoglobin): marker via orthology, IEA based on JUP (Hsa)
- comt.2 (catechol-O-methyltransferase gene 2): implicated via orthology, IEA based on COMT (Hsa)
- smad7 (SMAD family member 7): marker via orthology, IEA based on SMAD7 (Hsa)
- akt2 (v-akt murine thymoma viral oncogene homolog 2): implicated via orthology, IEA based on AKT2 (Hsa)
- fgf1 (fibroblast growth factor 1): marker via orthology, IEA based on FGF1 (Hsa)
- cyp1a1 (cytochrome P450 family 1 subfamily A member 1): implicated via orthology, IEA based on CYP1A1 (Hsa), CYP1A2 (Hsa)
- bcl2l1 (BCL2 like 1): marker via orthology, IEA based on BCL2L1 (Hsa)
- LOC116408605 (interstitial collagenase-like): marker via orthology, IEA based on MMP7 (Hsa)
- timp4 (TIMP metallopeptidase inhibitor 4): marker via orthology, IEA based on TIMP4 (Hsa)
- fgf2 (fibroblast growth factor 2): marker via orthology, IEA based on FGF2 (Hsa)
- smad3 (SMAD family member 3): marker via orthology, IEA based on SMAD3 (Hsa)
- wt1 (WT1 transcription factor): marker via orthology, IEA based on WT1 (Hsa)
- htra2 (htra serine peptidase 2): marker via orthology, IEA based on HTRA2 (Hsa)
- pole (polymerase (DNA directed), epsilon, catalytic subunit): implicated via orthology, IEA based on POL2 (Sce); IEA based on POLE (Hsa)
- egf (epidermal growth factor): implicated via orthology, IEA based on EGF (Hsa)
- sult1e1 (sulfotransferase family 1E member 1): implicated via orthology, IEA based on SULT1E1 (Hsa)
- XB5802829 (amphinase-4-like): marker via orthology, IEA based on ANG (Hsa)
- pten (phosphatase and tensin homolog): implicated via orthology, IEA based on Pten (Mmu)
- notch4 (notch 4): marker via orthology, IEA based on NOTCH4 (Hsa)
- pold1 (polymerase (DNA directed), delta 1, catalytic subunit): implicated via orthology, IEA based on POL3 (Sce)
- cd9 (CD9 protein): marker via orthology, IEA based on CD9 (Hsa)
- lta (lymphotoxin alpha): implicated via orthology, IEA based on LTA (Hsa)
- smad2 (SMAD family member 2): marker via orthology, IEA based on SMAD2 (Hsa)
- apex1 (APEX nuclease (multifunctional DNA repair enzyme) 1): implicated via orthology, IEA based on APEX1 (Hsa)
- shbg (sex hormone binding globulin): implicated via orthology, IEA based on SHBG (Hsa)
- ugt1a1 (UDP glucuronosyltransferase 1 family, polypeptide A1): implicated via orthology, IEA based on UGT1A1 (Hsa)
- il10 (interleukin 10): marker via orthology, IEA based on IL10 (Hsa)
- brca2 (BRCA2, DNA repair associated): implicated via orthology, IEA based on BRCA2 (Hsa)
- spag9 (sperm associated antigen 9): marker via orthology, IEA based on SPAG9 (Hsa)
- LOC101731804 (collagenase 3-like): marker via orthology, IEA based on MMP7 (Hsa)
- sult1a1 (sulfotransferase family 1A member 1): implicated via orthology, IEA based on SULT1A1 (Hsa)
- msh6 (mutS homolog 6): implicated via orthology, IEA based on MSH6 (Hsa)
- cdkn2b (cyclin-dependent kinase inhibitor 2B): implicated via orthology, IEA based on Cdkn2b (Rno)
- bad (BCL2 associated agonist of cell death): implicated via orthology, IEA based on BAD (Hsa)
- cyp19a1 (cytochrome P450 family 19 subfamily A member 1): implicated via orthology, IEA based on CYP19A1 (Hsa)
- socs2 (suppressor of cytokine signaling 2): implicated via orthology, IEA based on SOCS2 (Hsa)
- cd59 (CD59 molecule (CD59 blood group)): marker via orthology, IEA based on CD59 (Hsa)
- stk11 (serine/threonine kinase 11): marker via orthology, IEA based on STK11 (Hsa) | implicated via orthology, IEA based on Stk11 (Mmu)
- LOC100135405 (uncharacterized LOC100135405): implicated via orthology, IEA based on COMT (Hsa)
- LOC116408897 (collagenase 3-like): marker via orthology, IEA based on MMP7 (Hsa)

Further genes annotated to more specific terms (91):
angpt1, arc3, areg, arid1a, atp7b, aurka, aurkb, axin2, bet1l, birc5, bmp4, braf, bsg, ca9, ccnb1, ccnb1.2, ccne1, cd82, cdh13, cdk2, cdkn1b, cga, chek2, ctnnb1, daxx,
dnmt1, ebag9, eftud2, egfr, erap1, erbb2, erbb3, erbb4, esr1, fgf7, fgfr2, foxo3, gpx3, grb2, gsk3b, hdac3, hras, inha, inhba, irf1, jun, kdr, kiss1, kit, kras,
lnpep, LOC100489735, LOC100491547, LOC100491706, LOC108644478, mapk1, mei1, mlh1, mmp1, mmp2, mmp9.2, msh2, ncoa1, ncor2, nkx2-1, nlrp12, nos3, pdcd10, pdgfra, pdgfrb, prkca, ptges, ptgs1, ptk2, rassf1,
rrm2.2, runx3, sf3b1, smad4, sparc, st14, tes, tgfbr3, timp1, timp2, tsg101, wif1, wnt2, wnt4, wnt5a, ywhaq

Identifier: DOID:1380
Synonyms: cancer of endometrium; cancer of the endometrium; endometrial Ca; endometrial cancers; endometrium cancer; endometrium cancers
Parent terms: is a endometriosis; is a uterine cancer; is a Endometrial Neoplasms
Child terms with annotated genes: endometrial carcinoma (92); gestational trophoblastic neoplasm (10); endometrial stromal tumor (1)
